Organism: Xenopus laevis
Source: Gene Ontology annotations
Aspect: biological process
Evidence codes: ISS sequence or structural similarity

Genes annotated directly (1):
- itpk1.L (inositol-tetrakisphosphate 1-kinase L homeolog): acts upstream of or within, ISS

GO term: necroptotic process
A programmed necrotic cell death process which begins when a cell receives a signal (e.g. a ligand binding to a death receptor or to a Toll-like receptor), and proceeds through a series of biochemical events (signaling pathways), characterized by activation of receptor-interacting serine/threonine-protein kinase 1 and/or 3 (RIPK1/3, also called RIP1/3) and by critical dependence on mixed lineage kinase domain-like (MLKL), and which typically lead to common morphological features of necrotic cell death. The process ends when the cell has died. The process is divided into a signaling phase, and an execution phase, which is triggered by the former.
Identifier: GO:0070266
Synonyms: RIPK1-mediated regulated necrosis
Parent terms: is a programmed necrotic cell death
